# TBX1 (T-box transcription factor 1)

Organism: Homo sapiens
Source: ChEA3 tissue library, liver
Content: genes co-expressed with the factor in samples of this tissue

Co-expressed genes (300):
HMX3, AC016717.1, CTC-295J13.3, OR2Z1, FOXN1, FOLR1, NYAP2, PASD1, RP1-258N20.3, BEGAIN, OR51B4, SPMAP2, NKD2, KCNJ18, WNT10B, SPINK5, CCN5, EEF1A2, SPINK13, HNRNPA1P38, RP6-24A23.6, IRS4, KIF26A, AC138647.1, TBC1D28,
AHRR, TMEM178B, TEX36, MFSD12, HOXC11, CCDC92B, RNF182, FTSJ1, CTD-2228K2.2, ART1, TRIP13, DUSP5P1, ALPI, HORMAD1, EN2, MUC12, CRTC3, EIF1P4, CLPTM1L, GLP2R, OR51B3P, OR51M1, MYO1E, KLHL35, SBK3,
OR51B8P, DRGX, CIMAP1D, CTD-2287O16.3, IQGAP1, PTDSS2, CD55, OR51B2, OR51C1, SEL1L2, SPDL1, MN1, OR51B5, RP11-373E16.1, NUP160, BACE2, FBXL16, CEP55, SLC16A6, CEP72, HOXA13, GIPC3, ZNF860, PODXL2, ANLN,
RP11-451F20.1, RPL7P3, SMC1A, HOXC13, WHRN, CALHM3, SP9, FOXL2, RP11-622C24.1, IGFL1P1, FOXE1, BCOR, ALPL, KRT80, SH3GL2, EGFR, SAMD11, DLX4, HUWE1, HOXC10, FAM81A, SET, AF277315.19, NPM1P9, ICE1,
CCT5, SCML2P1, AC234582.1, TCAM1P, RP11-810P12.1, ODAD2, KIAA1549, MYO10, HPDL, MMP17, POLA1, MCM2, SLC7A5, RPL7A, HMG20B, ARTN, RPL12, ALPP, PRC1, CSE1L, PIWIL3, ZIC2, LRFN4, RPS2, UNCX,
RP11-311H10.7, HCN2, EIF2S3, PPEF1, LRP8, PKN3, RIBC2, OLR1, HOXA11, TUBB4BP1, ARL14EPL, CCDC166, SLCO3A1, PLP2, CHML, LLNLR-271C9.1, RPL35, RP11-429A20.2, GART, RP11-460N20.4, CCT8, RPL37, LIMA1, PLXND1, PDHA1,
DNAAF5, KCNQ2, RP11-736N17.9, RP11-472G23.3, OR51AB1P, MEOX1, MCIDAS, NUAK1, OSBPL10, CTC-360J11.4, NCR3LG1, HES4, RRM1, FZD10, DUX4L20, DUX4L22, DUX4L23, DUX4L24, KCNJ12, HOXC9, IPO7, SMC3, SLC6A7, KCNK15, HNRNPR,
HOXD3, PRAMEF36P, CBY3, RP11-216L13.21, C20orf141, SIX2, FOXF2, NUB1, SSRP1, AC090505.5, AC093106.4, CARD10, HOXA10-HOXA9, MCF2L, FOXL2NB, CHCHD4P4, NPTX1, NCAPD2, SCARA5, OLFML2A, AC092570.1, PPM1G, KIF20A, LY6K, PPP1R11P2,
AC005559.3, PCNAP4, CREG2, IRX4, PIK3C2B, MED14, UHRF1, RPL6, IMPDH1, RGS11, HMGN2P34, TONSL, JPH3, CDKN2C, PIEZO1, EXOC3, RFWD3, CT45A10, TPX2, QSER1, RP11-471M2.4, SMS, GPSM2, LHX4, RP11-720N19.1,
MED22, DBF4B, HOXD9, NPM1, OR51V1, HNRNPU, POLA2, NCAPG2, CTD-2008P7.5, GNAL, STAT5B, PABPC1, CELSR2, FSTL4, PBK, RACGAP1, RBBP7, CCDC34, RP5-878I13.2, PSMC3, RP11-262H14.5, RPLP0, CACNA1B, PRR11, SETSIP,
PMCH, HNRNPA1P33, TRIP6, PALS1, CIZ1, OR8D1, IPO9, SNRPA1, ECT2, PPIA, PLEKHG4, NPHS1, EEF2, RANP1, ZWILCH, GBX2, RAN, CENPA, C2CD4C, INPPL1, PDZD4, PNMA2, TICRR, RFC5, KIF23,
LPCAT1, TKT, SAGE1, RP11-305F5.2, WI2-88277B6.1, MGAT2P2, CTD-3057O21.1, C5orf34, SCARA3, SNRNP200, IQGAP3, HOXA10, GOLGA8UP, NIPA1, HECW1, FBXO43, TIMELESS, TLL1, PTCD2P2, AC243687.1, TEAD1, ADGRB1, BAZ1B, TRABD2A, RP11-561C5.7
